Organism: Saccharomyces cerevisiae S288C
Source: Gene Ontology annotations
Aspect: biological process
Evidence codes: IBA biological aspect of ancestor; IDA direct assay; IEA electronic annotation; IGI genetic interaction; IMP mutant phenotype; IPI physical interaction; NAS non-traceable author statement

Genes annotated directly (35):
- ADK1 (adenylate kinase ADK1): involved in, IMP PMID:20980819
- BMH2 (14-3-3 family protein BMH2): involved in, IGI with BMH1 PMID:19934224
- CDC45: involved in, IGI with MCM7 PMID:2044962; IMP PMID:2044962; IEA; IBA
- CDC6 (AAA family ATPase CDC6): involved in, IEA; IBA
- CDC7 (serine/threonine protein kinase CDC7): involved in, IMP PMID:9472018
- CLF1 (Clf1p): involved in, IMP PMID:11973290; IPI with ORC2 PMID:11973290
- CTF18 (Ctf18p): involved in, IMP PMID:20980819
- CTF3 (Ctf3p): involved in, IMP PMID:20980819
- CTF4 (chromatin-binding protein CTF4): involved in, IMP PMID:20980819
- DBF4 (protein serine/threonine kinase activating protein DBF4): involved in, IPI with CDC7 PMID:8474449
- DPB11 (protein kinase activating protein DPB11): involved in, IMP PMID:10733584; IMP PMID:23629628; IBA
- MCM10 (Mcm10p): involved in, IGI with MCM7 PMID:10783164; IMP PMID:10783164; IMP PMID:9154825; IEA; 1 more
- MCM2 (MCM DNA helicase complex subunit MCM2): involved in, IEA
- MCM3 (MCM DNA helicase complex subunit MCM3): involved in, IMP PMID:12060653; IEA
- MCM4 (MCM DNA helicase complex subunit MCM4): involved in, IGI with MCM5 PMID:2044962; IEA
- MCM5 (MCM DNA helicase complex subunit MCM5): involved in, IMP PMID:2279699; IEA; IBA
- MCM6 (MCM DNA helicase complex subunit MCM6): involved in, IEA
- MCM7: involved in, IGI with MCM10 PMID:10783164; IMP PMID:10783164; IGI with CDC45 PMID:2044962; IMP PMID:2044962; 2 more
- NOC3 (Noc3p): involved in, IDA PMID:12110182; IBA
- ORC1 (origin recognition complex subunit 1): involved in, IMP PMID:16716188; NAS PMID:16824194; IBA
- ORC2 (origin recognition complex subunit 2): involved in, IMP PMID:16716188; NAS PMID:16824194; IDA PMID:40588661; IGI with MCM4 PMID:7579692; 2 more
- ORC3 (origin recognition complex subunit 3): involved in, IMP PMID:16716188; NAS PMID:16824194; IBA
- ORC4 (origin recognition complex subunit 4): involved in, IMP PMID:16716188; NAS PMID:16824194; IBA
- ORC5 (origin recognition complex subunit 5): involved in, IMP PMID:16716188; NAS PMID:16824194; IGI with MCM4 PMID:7579692; IMP PMID:7579692; 1 more
- ORC6 (origin recognition complex subunit 6): involved in, NAS PMID:16824194; IMP PMID:17053779
- POL1 (DNA-directed DNA polymerase alpha catalytic subunit POL1): involved in, NAS PMID:32379761
- POL12 (DNA-directed DNA polymerase alpha subunit POL12): involved in, NAS PMID:32379761; IMP PMID:8289832; IBA
- PRI1 (DNA primase subunit PRI1): involved in, NAS PMID:32379761
- PRI2 (DNA primase subunit PRI2): involved in, NAS PMID:32379761; IBA
- PSF3: involved in, IBA
- RAD53 (serine/threonine/tyrosine protein kinase RAD53): involved in, IMP PMID:16816422; IEA
- RIF1 (DNA-binding protein RIF1): involved in, IGI with CDC7 PMID:24532715; IPI with DBF4 PMID:24532715
- SIR3 (chromatin-silencing protein SIR3): involved in, IBA
- SLD2 (Sld2p): involved in, IGI with DPB11 PMID:17167415; IGI with CDC45 PMID:17167415; IGI with SLD3 PMID:17167417; IGI with DPB11 PMID:17167417; 2 more
- SLD3 (Sld3p): involved in, IMP PMID:11296242; IEA

Complexes and other annotated entities (2):
- DNA polymerase alpha:primase complex: involved in, NAS PMID:32379761
- Nuclear origin recognition complex: involved in, NAS PMID:16824194

Further genes annotated to more specific terms (2):
- CHL1 (DNA helicase)
- IME4 (mRNA (N6-adenosine)-methyltransferase)

GO term: DNA replication initiation
The process in which DNA-dependent DNA replication is started; it begins when specific sequences, known as origins of replication, are recognized and bound by the origin recognition complex, followed by DNA unwinding.
Identifier: GO:0006270
Synonyms: DNA-dependent DNA replication initiation
Parent terms: is a DNA metabolic process; part of DNA-templated DNA replication
Child terms with annotated genes: cell cycle DNA replication initiation (9)
